microRNA set: AAGGCCA
Species: Homo sapiens
Database: miEAA, miRBase Seed family mature

microRNAs (1):
- hsa-miR-4753-5p
